L-687,384 hydrochloride
Homo sapiens, Probes & Drugs

Targets (23):
- TMEM97 (transmembrane protein 97): biochemical pActivity 7.36
- TP53 (tumor protein p53): biochemical pActivity 4.7
- HTR2C (5-hydroxytryptamine receptor 2C): biochemical pActivity 5.71
- MTOR (mechanistic target of rapamycin kinase): cellular pActivity 4.63
- ADRA1D (adrenoceptor alpha 1D): biochemical pActivity 6.0
- SIGMAR1 (sigma receptor chaperone 1): biochemical pActivity 8.52
- KMT2A (lysine methyltransferase 2A): biochemical pActivity 4.85
- ADRA1A (adrenoceptor alpha 1A): biochemical pActivity 6.0
- CYP2C19 (cytochrome P450 family 2 subfamily C member 19): biochemical pActivity 5.0
- HTR2B (5-hydroxytryptamine receptor 2B): biochemical pActivity 5.71
- NFKB1 (nuclear factor kappa B subunit 1): biochemical pActivity 6.45
- MEN1 (menin 1): biochemical pActivity 4.85
- PMP22 (peripheral myelin protein 22): biochemical pActivity 4.07
- BLM (BLM RecQ like helicase): biochemical pActivity 6.05
- CYP3A4 (cytochrome P450 family 3 subfamily A member 4): biochemical pActivity 4.6
- DRD2 (dopamine receptor D2): biochemical pActivity 6.19
- HTR2A (5-hydroxytryptamine receptor 2A): biochemical pActivity 5.15
- ADRA1B (adrenoceptor alpha 1B): biochemical pActivity 6.0
- MAPK1 (mitogen-activated protein kinase 1): biochemical pActivity 4.4
- CYP1A2 (cytochrome P450 family 1 subfamily A member 2): biochemical pActivity 4.5
- CHRM1 (cholinergic receptor muscarinic 1): biochemical pActivity 4.95
- TSHR (thyroid stimulating hormone receptor): biochemical pActivity 4.6
- CYP2D6 (cytochrome P450 family 2 subfamily D member 6 (gene/pseudogene)): biochemical pActivity 6.6
